Organism: Mus musculus
Source: MSigDB 2026.2.Mm, GO biological process

Members (26):
- Fabp1 (fatty acid binding protein 1, liver)
- Asl (argininosuccinate lyase)
- Nr1h4 (nuclear receptor subfamily 1, group H, member 4)
- Bloc1s6 (biogenesis of lysosomal organelles complex-1, subunit 6, pallidin)
- Cad (carbamoyl-phosphate synthetase 2, aspartate transcarbamylase, and dihydroorotase)
- Pycr1 (pyrroline-5-carboxylate reductase 1)
- Ppat (phosphoribosyl pyrophosphate amidotransferase)
- Mttp (microsomal triglyceride transfer protein)
- Mecp2 (methyl CpG binding protein 2)
- Cps1 (carbamoyl-phosphate synthetase 1)
- Phgdh (3-phosphoglycerate dehydrogenase)
- Pycr3 (pyrroline-5-carboxylate reductase 3)
- Pycr2 (pyrroline-5-carboxylate reductase family, member 2)
- Ucp2 (uncoupling protein 2 (mitochondrial, proton carrier))
- Gls2 (glutaminase 2 (liver, mitochondrial))
- Atcay (ATCAY kinesin light chain interacting caytaxin)
- Nit2 (nitrilase family, member 2)
- Sirt4 (sirtuin 4)
- Oat (ornithine aminotransferase)
- Pfas (phosphoribosylformylglycinamidine synthase (FGAR amidotransferase))
- Gls (glutaminase)
- Aldh18a1 (aldehyde dehydrogenase 18 family, member A1)
- Got2 (glutamatic-oxaloacetic transaminase 2, mitochondrial)
- Glud1 (glutamate dehydrogenase 1)
- Gfpt2 (glutamine fructose-6-phosphate transaminase 2)
- Glul (glutamate-ammonia ligase)

Gene set: GOBP_L_GLUTAMINE_METABOLIC_PROCESS
L-glutamine metabolic process
Exact source: GO:0006541
